abnormal costochondral joint morphology
Mus musculus, Mouse Genome Informatics, Mammalian Phenotype annotations of single-gene genotypes

any structural anomaly of the hyaline cartilaginous joint (synchondrosis) between each rib and its costal cartilage; the articulation is between the cup-shaped depression in the sternal end of a rib and the lateral end of a costal cartilage; the rib and its cartilage are firmly bound together by the continuity of the periosteum of the rib with the perichondrium of the cartilage; no movement normally occurs at these joints

Identifier: MP:0030876
Synonyms: abnormal chondrocostal synchondrosis; abnormal costo-chondral junction morphology; abnormal costochondral junction morphology; abnormal costochondral synchondrosis
Parent terms: is a abnormal synchondrosis; is a abnormal rib joint morphology
Child terms with annotated genes: rachitic rosary (4)

Genes whose perturbation gives this phenotype (5):
- Cav1 (caveolin 1, caveolae protein): Cav1<tm1Mls>/Cav1<tm1Mls> PMID:16995819
- Evc (EvC ciliary complex subunit 1): Evc<tm1Jago>/Evc<tm1Jago> PMID:17660199
- hcp (hypochondrodysplasia): hcp/hcp PMID:3222208
- Phex (phosphate regulating endopeptidase homolog, X-linked): Phex<Ska1>/Phex<Ska1> PMID:12414538
- smc (spondylo-metaphyseal chondrodysplasia): smc/smc

Further genes annotated to more specific terms (4):
- Dmp1 (dentin matrix protein 1)
- Gulo (gulonolactone (L-) oxidase)
- Rgn (regucalcin)
- Sik3 (SIK family kinase 3)
